Organism: Xenopus tropicalis
Source: Alliance of Genome Resources disease annotations
Evidence codes: IEA electronic annotation

Associated genes (1):
- adamts17 (ADAM metallopeptidase with thrombospondin type 1 motif 17): implicated via orthology, IEA based on ADAMTS17 (Hsa)

Disease: Weill-Marchesani syndrome 4
A Weill-Marchesani syndrome that has material basis in homozygous mutation in the ADAMTS17 gene on chromosome 15q26.
Identifier: DOID:0061276
Synonyms: ADAMTS17-RELATED CONDITION; ADAMTS17-RELATED DISORDER; WEILL-MARCHESANI 4 SYNDROME, RECESSIVE; Weill-Marchesani-like syndrome; WMS4; WMSL
Parent terms: is a Weill-Marchesani syndrome; is a autosomal recessive disease
